Phenotype: pulmonary valve stenosis
Species: Mus musculus
Database: Mouse Genome Informatics, Mammalian Phenotype annotations of single-gene genotypes
Description: abnormal narrowing or constriction of the pulmonary valve
Identifier: MP:0006128
Synonyms: pulmonary stenosis, valvar; pulmonary valvar stenosis; pulmonic valve stenosis; right arterial valve stenosis; right semi-lunar valve stenosis; right semilunar valve stenosis
Parent terms: is a abnormal pulmonary valve morphology; is a heart right ventricle outflow tract stenosis; is a semilunar valve stenosis

Genes whose perturbation gives this phenotype (18):
- Ackr3 (atypical chemokine receptor 3): Ackr3<tm1.1Twb>/Ackr3<tm1.1Twb> PMID:21246655
- Adam19 (ADAM metallopeptidase domain 19): Adam19<Gt(Betageo)1Bbl>/Adam19<Gt(Betageo)1Bbl> PMID:14673146
- b2b1297Clo: b2b1297Clo/b2b1297Clo
- b2b1580Clo: b2b1580Clo/b2b1580Clo
- b2b2187Clo: b2b2187Clo/b2b2187Clo
- b2b246Clo: b2b246Clo/b2b246Clo
- b2b999Clo: b2b999Clo/b2b999Clo
- Cplane1 (ciliogenesis and planar polarity effector 1): Cplane1<b2b012Clo>/Cplane1<b2b012Clo> PMID:25877302
- Dnah11 (dynein, axonemal, heavy chain 11): Dnah11<avc4>/Dnah11<avc4> PMID:20511334
- Fgfrl1 (fibroblast growth factor receptor-like 1): Fgfrl1<tm1.1Ptew>/Fgfrl1<tm1.1Ptew> PMID:19383940
- Galnt1 (polypeptide N-acetylgalactosaminyltransferase 1): Galnt1<tm1.1Jxm>/Galnt1<tm1.1Jxm> PMID:25615642
- Gata4 (GATA binding protein 4): Gata4<tm1Grg>/Gata4<+> PMID:22589735
- Hbegf (heparin-binding EGF-like growth factor): Hbegf<tm1Dcl>/Hbegf<tm1Dcl> PMID:12773386
- Hey2 (hairy/enhancer-of-split related with YRPW motif 2): Hey2<tm1Uts>/Hey2<tm1Uts> PMID:12372254
- Ntf3 (neurotrophin 3): Ntf3<tm1Par>/Ntf3<tm1Par> PMID:8841198; Ntf3<tm1Par>/Ntf3<+> PMID:8841198
- Ntrk3 (neurotrophic tyrosine kinase, receptor, type 3): Ntrk3<tm1Par>/Ntrk3<tm1Par> PMID:9405689
- Phc1 (polyhomeotic 1): Phc1<tm1Os>/Phc1<tm1Os> PMID:9367423
- Tfap2a (transcription factor AP-2, alpha): Tfap2a<tm1Hsv>/Tfap2a<tm1Hsv> PMID:11744375; Tfap2a<tm1.1Hsv>/Tfap2a<tm1.1Hsv> PMID:11744375
